# Gastroschisis

Organism: Homo sapiens
Source: Harmonizome dataset DisGeNET Gene-Disease Associations
Set type: disease
Association: gene-disease associations curated from genetic association studies
Measurement: genetic association by data aggregation from genome-wide association and other genetic association studies

OMIM mapping confirmed by DO. [SN]. (Human Disease Ontology, DOID_11044)

Genes (31):
F5, IGF1R, ACSS2, TGFB3, NOS2, NPPA, ADD1, AEBP1, SYP, ADRB2, LRP1, HP, GOT2, GNB3, NOS3, ACCS, AMBP, ICAM1, TAPBP, KIT, F2, HSPD1, MTHFR, BMP1, WNT3,
PLA2G15, SF3B4, DHCR7, AFP, SULT1A3, GCG

Link: https://www.disgenet.org/browser/0/1/0/C0265706
